Organism: Homo sapiens
Source: ChEA3 tissue library, urinary
Content: genes co-expressed with the factor in samples of this tissue

Co-expressed genes (300):
FOXC1, ZNF768, PRR14, NRGN, IRF2BP1, HTR6, KHSRP, BARHL2, UTF1, SETD1A, NKX2-5, CERS1, FUZ, BCORL1, MIF, ZNF777, BRSK2, APBB1, AGBL5, MLST8, DLX4, HMX3, ENTREP3, NT5C3B, PITX3,
HOXB9, SOX12, OTUD5, CCDC106, RNF187, NRTN, PTF1A, ASPNAT, CDX2, SP9, LBX1, TAB1, MPP2, ZNF689, ALKBH5, RPS2P46, RNF40, ZNF579, REPIN1, HAND1, GATA4, PELP1, PDXP, DIRAS1, CDT1,
DMRTA2, MDC1, ZNF775, GBX1, HELT, CKB, PIK3R2, TMEM121, FZD8, SLIT2, CALM3, GPRASP2, FBRSL1, SOWAHA, SYT3, DVL2, JPH3, SF1, URAD, NME4, RBM10, DHX30, BAG6, MEN1, FBRS,
FZD9, MAZ, ADRA2C, B4GAT1, CNNM3, HIRIP3, GATA6, FAM171A2, GSK3A, H1-10, RPL8, ADAT3, SLC25A11, ARRB2, DLX2, BCOR, DPYSL5, PRRC2A, SLC25A23, TMUB1, DEAF1, EN2, ZNF787, KCNC1, RPS15,
ZNF580, SMARCB1, MAPK3, BEX3, PRCC, TRIR, TBKBP1, AKIRIN2, RP11-452G18.2, EDC3, ARHGDIA, UBE2M, FNDC10, REEP2, HDHD5, C22orf46P, IGF2BP1, FOXB1, HAPLN2, RAVER1, CSK, ZNF282, HMX1, HIRA, MAPK8IP2,
NT5C1A, FXR2, BAP1, ZNF358, CDC25A, FOXG1, BHLHE23, MRPL12, SGTA, FBLL1, BTBD2, MBD3, PHF21B, SDR39U1, KLHDC3, GIPC3, IP6K1, SLAIN1, NFKBIL1, TIMM17B, FEV, MAPK7, FAM43B, UBB, UTS2R,
MCRIP1, TMEM198, MED16, SNAP47, DHFR, U2AF2, DNAAF5, TUBGCP2, UBE2O, SCAF1, BRD2, ELK1, MAP2K2, CHERP, CSNK1E, TUT1, ZNF865, CBX2, HOXD13, MYPOP, EIF3G, ELP5, UBL7, ESS2, FOXRED2,
SF3A1, NPAS1, POLR2E, THAP7, CTB-50L17.10, HNRNPA0, RPS2, LMX1B, RNF208, CNOT3, POLRMT, RBM42, SLC33A2, LRFN1, ZNF428, POLDIP3, PCDH19, BCRP7, MCAT, USP11, CASKIN1, EMILIN3, EEF2, CLPP, LRRC47,
PNMA6A, MLLT1, CFC1, YWHAE, CHCHD10, POMGNT2, C19orf81, VAX2, ZNF48, RNASEH2C, SPINK2, TMEM201, SENP3, DGCR6L, UBE2J2, PIAS4, ASB12, ABHD8, EMD, NKX2-8, MED24, ISL2, ATPAF1, ECI1, DNPH1,
PAGR1, TMEM143, TLE3, NKX3-2, ZNF511, KRTAP19-1, GNAZ, SPEM1, MNX1, TBC1D10B, RP11-927P21.9, PPP4C, IGKV1OR1-1, MEPCE, SLC25A6, SLC35A4, GPS1, CCDC124, SF3B2, ENO1, HES4, LHX2, VSX2, B9D1, FBXL19,
ARHGAP39, WIZ, CA5BP1, HCFC1, SUPT6H, DDX54, EMC6, TMEM132E, PPP5C, EPOP, BEX4, SMOC1, MAP2K7, MKS1, FMC1-LUC7L2, SALL3, SMIM45, AMOT, HTRA2, PARP1, MRPL38, RAC3, PAK4, CFAP119, PRPF8,
NAT14, RADIL, ABHD17A, TRIM28, GNL1, NEUROG2, UCK1, RP11-545G3.2, INO80E, ZNF853, MMD2, SAMD11, CIB2, MRPL43, TLX3, HDDC3, MLF2, RING1, LINC02693, RTL8A, CABIN1, C1orf35, MRFAP1, FGD1, NABP2

Transcription factor: ZNF503 (zinc finger protein 503)
